ZNF304
Homo sapiens, miEAA, NPInter mature

microRNAs (5):
hsa-miR-200b-3p, hsa-miR-429, hsa-miR-1246, hsa-miR-101-3p, hsa-miR-3163
